microRNA set: microtubule nucleation by interphase microtubule organizing center (GO:0051415)
Species: Mus musculus
Database: miEAA, GO Annotations indirect mature

microRNAs (19):
- mmu-miR-10a-5p
- mmu-miR-10b-5p
- mmu-miR-1194
- mmu-miR-1195
- mmu-miR-1199-5p
- mmu-miR-139-5p
- mmu-miR-1912-3p
- mmu-miR-298-5p
- mmu-miR-3089-5p
- mmu-miR-339-5p
- mmu-miR-363-5p
- mmu-miR-431-5p
- mmu-miR-5135
- mmu-miR-665-3p
- mmu-miR-669e-5p
- mmu-miR-694
- mmu-miR-706
- mmu-miR-709
- mmu-miR-876-5p
